# polyamine transmembrane transport

Organism: Escherichia coli K-12
Source: Gene Ontology annotations
Aspect: biological process
Evidence codes: IEA electronic annotation

The process in which a polyamine macromolecule is transported across a membrane.

Genes annotated directly: involved in, IEA (4):
potG potI ynjD ydcT

Further genes annotated to more specific terms (8):
- mdtI (multidrug/spermidine efflux pump membrane subunit MdtI)
- mdtJ (multidrug/spermidine efflux pump membrane subunit MdtJ)
- potA (spermidine preferential ABC transporter ATP binding subunit)
- potB (spermidine preferential ABC transporter membrane subunit PotB)
- potC (spermidine preferential ABC transporter membrane subunit PotC)
- potD (spermidine preferential ABC transporter periplasmic binding protein)
- potH (putrescine ABC transporter membrane subunit PotH)
- ydcU (putative ABC transporter membrane subunit YdcU)

Identifier: GO:1902047
Parent terms: is a polyamine transport; is a transmembrane transport
Child terms with annotated genes: spermidine transmembrane transport (8)
